# PMC10242764-CCHTS-26-1560 SD1.pdf-15-CEBPB CEBPB

Organism: Homo sapiens
Source: Enrichr library Rummagene transcription factors
Set type: gene sets mined from supplementary tables of open-access papers
Resource: https://rummagene.com/

Genes (41):
AP1S1, APAF1, APP, ARRB2, ASAH1, ASNS, ATF3, ATP1A1, ATP2A2, AVP, BAD, BAK1, BAX, BCL2, BCL2L1, BCL2L11, BDNF, BNIP3, CACNA1C, CALCA, CAMK2A, CASP12, CASP2, CASP3, CASP7,
CASP8, CASP9, CAT, CAV1, CCL18, CCL2, CCL3, CCL3L1, CCL3L3, CCL5, CCN2, CCND1, CCND3, CD36, CDK2, CDKN1A

Study: PMC10242764
